Organism: Homo sapiens
Source: Enrichr library DisGeNET
Set type: genes associated with a disease
Resource: https://www.disgenet.org

Genes (23):
- IL23R (interleukin 23 receptor)
- IFNG (interferon gamma)
- TLR4 (toll like receptor 4)
- ODC1 (ornithine decarboxylase 1)
- IL10 (interleukin 10)
- IL17D (interleukin 17D)
- SLC22A4 (solute carrier family 22 member 4)
- TLR1 (toll like receptor 1)
- MAP3K5 (mitogen-activated protein kinase kinase kinase 5)
- IL6 (interleukin 6)
- RBM45 (RNA binding motif protein 45)
- GSTT1 (glutathione S-transferase theta 1)
- KRAS (KRas proto-oncogene, GTPase)
- SAV1 (salvador family WW domain containing protein 1)
- HSPA5 (heat shock protein family A (Hsp70) member 5)
- IBD5 (inflammatory bowel disease 5)
- NOD2 (nucleotide binding oligomerization domain containing 2)
- HLA-DRB1 (major histocompatibility complex, class II, DR beta 1)
- IL22 (interleukin 22)
- CYP2D6 (cytochrome P450 family 2 subfamily D member 6 (gene/pseudogene))
- FOXP3 (forkhead box P3)
- IL17A (interleukin 17A)
- TNF (tumor necrosis factor)

Gene set: Colonic Diseases
